# snRNA 3'-end processing

Organism: Homo sapiens
Source: Gene Ontology annotations
Aspect: biological process
Evidence codes: IBA biological aspect of ancestor; IDA direct assay; IEA electronic annotation; IMP mutant phenotype

Any process involved in forming the mature 3' end of an snRNA molecule.

Genes annotated directly (5):
- INTS11 (integrator complex subunit 11): involved in, IDA PMID:22252320
- INTS8 (integrator complex subunit 8): involved in, IEA; IBA
- INTS9 (integrator complex subunit 9): involved in, IDA PMID:22252320; IBA; IEA
- TOE1 (target of EGR1, exonuclease): involved in, IMP PMID:28092684; IBA
- USB1 (U6 snRNA biogenesis phosphodiesterase 1): involved in, IMP PMID:26213367

Genes annotated directly: involved in, IBA (11):
INTS12, INTS1, SAGE2P, INTS14, INTS4, INTS6, INTS6L, INTS7, INTS5, INTS2, SAGE1

Further genes annotated to more specific terms (9):
- TUT1 (terminal uridylyl transferase 1, U6 snRNA-specific)
- EXOSC2 (exosome component 2)
- EXOSC6 (exosome component 6)
- EXOSC7 (exosome component 7)
- EXOSC3 (exosome component 3)
- EXOSC9 (exosome component 9)
- EXOSC4 (exosome component 4)
- EXOSC8 (exosome component 8)
- EXOSC5 (exosome component 5)

Identifier: GO:0034472
Synonyms: snRNA 3' end processing
Parent terms: is a snRNA processing; is a RNA 3'-end processing
Child terms with annotated genes: U1 snRNA 3'-end processing (3); U2 snRNA 3'-end processing (1); U4 snRNA 3'-end processing (8); U5 snRNA 3'-end processing (3); U6 snRNA 3'-end processing (2)
